# decreased susceptibility to induced morbidity/mortality

Organism: Mus musculus
Source: Mouse Genome Informatics, Mammalian Phenotype annotations of single-gene genotypes

increase in the amount of an external agent required to cause death or diseased state

Genes whose perturbation gives this phenotype (62):
- Adora2b (adenosine A2b receptor): Adora2b<tm1.1Msit>/Adora2b<tm1.1Msit> PMID:21242513
- Alkbh7 (alkB homolog 7): Alkbh7<tm1.1Klng>/Alkbh7<tm1.1Klng> PMID:28726787
- Ank1 (ankyrin 1, erythroid): Ank1<Rbc2>/Ank1<+> PMID:19179303
- Anxa1 (annexin A1): Anxa1<tm1Rjf>/Anxa1<tm1Rjf> PMID:19805119
- Aqp4 (aquaporin 4): Aqp4<tm1Ask>/Aqp4<tm1Ask> PMID:10655103
- Atp6ap2 (ATPase, H+ transporting, lysosomal accessory protein 2): Atp6ap2<em1Nira>/Y PMID:33890822
- Bcl2a1a (B cell leukemia/lymphoma 2 related protein A1a): Bcl2a1a<tm1Prys>/Bcl2a1a<tm1Prys> PMID:11823517
- Bid (BH3 interacting domain death agonist): Bid<tm1Sjk>/Bid<tm1Sjk> PMID:10476969; Bid<tm1Sjk>/Bid<tm1Sjk> PMID:12754217; Bid<tm1.1Ast>/Bid<tm1.1Ast> PMID:17448999
- Camk2d (calcium/calmodulin-dependent protein kinase II, delta): Camk2d<tm1.1Mean>/Camk2d<tm1.1Mean> PMID:23426181
- Ccm2l (cerebral cavernous malformation 2-like): Ccm2l<tm1Mlkn>/Ccm2l<tm1Mlkn> PMID:22898778
- Cd300a (CD300A molecule): Cd300a<tm1Shib>/Cd300a<tm1Shib> PMID:22826299
- Clic4 (chloride intracellular channel 4): Clic4<tm1.1Aidi>/Clic4<tm1.1Aidi> PMID:21469130
- Cxcr2 (C-X-C motif chemokine receptor 2): Cxcr2<tm1Mwm>/Cxcr2<tm1Mwm> PMID:14500678
- Dhx58 (DExH-box helicase 58): Dhx58<tm1Gnb>/Dhx58<tm1Gnb> PMID:17475874
- Eef2 (eukaryotic translation elongation factor 2): Eef2<tm1.1Lepp>/Eef2<tm1.1Lepp> PMID:22869748; Eef2<tm1.1Lepp>/Eef2<+> PMID:22869748
- Eeig1 (estrogen-induced osteoclastogenesis regulator 1): Eeig1<tm1Soyle>/Eeig1<tm1Soyle> PMID:32741026
- F2r (coagulation factor II thrombin receptor): F2r<tm1Pago>/F2r<tm1Pago> PMID:18305483
- F3 (coagulation factor III, tissue factor): F3<tm1.1Dwr>/F3<tm1.1Dwr> PMID:15215187
- Fcer1g (Fc receptor, IgE, high affinity I, gamma polypeptide): Fcer1g<tm1Tks>/Fcer1g<tm1Tks> PMID:9739057
- Fitm1 (fat storage-inducing transmembrane protein 1): Fitm1<tm1Nani>/Fitm1<tm1Nani> PMID:30923760
- Fitm2 (fat storage-inducing transmembrane protein 2): Fitm2<tm1Nani>/Fitm2<+> PMID:30923760
- Gas6 (growth arrest specific 6): Gas6<tm1Hiar>/Gas6<tm1Hiar> PMID:12122116
- Habp2 (hyaluronic acid binding protein 2): Habp2<tm1Lex>/Habp2<tm1Lex> PMID:22989567
- Hmgxb4 (HMG box domain containing 4): Hmgxb4<tm1.2Zhji>/Hmgxb4<tm1.2Zhji> PMID:33563757
- Hspa12a (heat shock protein family A (Hsp70) member 12A): Hspa12a<tm1.1Zdi>/Hspa12a<tm1.1Zdi> PMID:30455376
- Ighg2c (immunoglobulin heavy constant gamma 2C): Ighg2c<em1Wliu>/Ighg2c<em1Wliu> PMID:35133976
- Il1b (interleukin 1 beta): Il1b<tm1Lvp>/Il1b<tm1Lvp> PMID:11265638; Il1b<tm1Lvp>/Il1b<tm1Lvp> PMID:10639148
- Insr (insulin receptor): Insr<tm1Shs>/Insr<+> PMID:15713666
- Irak2 (interleukin-1 receptor-associated kinase 2): Irak2<tm1Jth>/Irak2<tm1Jth> PMID:19224918
- Klhdc10 (kelch domain containing 10): Klhdc10<tm1Hijo>/Klhdc10<tm1Hijo> PMID:27631783
- Lta (lymphotoxin A): Lta/Tnf<tm1Eug>/Lta/Tnf<tm1Eug> PMID:8671586
- Map1lc3b (microtubule-associated protein 1 light chain 3 beta): Map1lc3b<tm1Mrab>/Map1lc3b<tm1Mrab> PMID:18069693
- Mapk9 (mitogen-activated protein kinase 9): Mapk9<tm1Flv>/Mapk9<tm1Flv> PMID:16571730
- Mbl1 (mannose-binding lectin (protein A) 1): Mbl1<tm1Kata>/Mbl1<tm1Kata> PMID:12270724
- Mmp7 (matrix metallopeptidase 7): Mmp7<tm1Lmm>/Mmp7<tm1Lmm> PMID:16769909
- Nos1 (nitric oxide synthase 1, neuronal): Nos1<tm1Plh>/Nos1<tm1Plh> PMID:9679181
- Nos3 (nitric oxide synthase 3, endothelial cell): Nos3<tm1Unc>/Nos3<tm1Unc> PMID:16886062
- Nox4 (NADPH oxidase 4): Nox4<tm1Syb>/Nox4<tm1Syb> PMID:33086058
- Nr1d1 (nuclear receptor subfamily 1, group D, member 1): Nr1d1<tm1Ven>/Nr1d1<tm1Ven> PMID:24162845
- Pdcd1 (programmed cell death 1): Pdcd1<tm1.1Liux>/Pdcd1<tm1.1Liux> PMID:22949674
- Pde4b (phosphodiesterase 4B, cAMP specific): Pde4b<tm1Mct>/Pde4b<tm1Mct> PMID:16034090
- Peli2 (pellino 2): Peli2<tm1.1Arte>/Peli2<tm1.1Arte> PMID:29674674
- Pld1 (phospholipase D1): Pld1<tm3Mafr>/Pld1<tm3Mafr> PMID:20051593
- Plg (plasminogen): Plg<tm1Jld>/Plg<tm1Jld> PMID:9373263
- Pzp2 (PZP alpha-2-macroglobulin like 2): Pzp<tm1Vln>/Pzp<tm1Vln> PMID:7544347
- Rb1 (RB transcriptional corepressor 1): Rb1<tm1.1Jyjw>/Rb1<tm1.1Jyjw> PMID:12360286; Rb1<tm1Jyjw>/Rb1<tm1Jyjw> PMID:12360286; Rb1<tm1Jyjw>/Rb1<+> PMID:12360286; 1 more
- Retnlb (resistin like beta): Retnlb<tm1Gdw>/Retnlb<tm1Gdw> PMID:17024245
- Ripk3 (receptor-interacting serine-threonine kinase 3): Ripk3<tm1Vmd>/Ripk3<tm1Vmd> PMID:22195746; Ripk3<tm1Xidw>/Ripk3<tm1Xidw> PMID:33206046
- S1pr3 (sphingosine-1-phosphate receptor 3): S1pr3<tm1Jch>/S1pr3<tm1Jch> PMID:18305483
- Scube1 (signal peptide, CUB domain, EGF-like 1): Scube1<tm2.1Rbya>/Scube1<tm2.1Rbya> PMID:24833801
- Sgk1 (serum/glucocorticoid regulated kinase 1): Sgk1<tm1Kuhl>/Sgk1<tm1Kuhl> PMID:31815093
- Sh3yl1 (Sh3 domain YSC-like 1): Sh3yl1<tm1Syb>/Sh3yl1<tm1Syb> PMID:33086058
- Sphk1 (sphingosine kinase 1): Sphk1<tm1Rlp>/Sphk1<tm1Rlp> PMID:18305483
- Tgm2 (transglutaminase 2, C polypeptide): Tgm2<tm1Gml>/Tgm2<tm1Gml> PMID:18250473
- Tlr4 (toll-like receptor 4): Tlr4<Lps-d>/Tlr4<Lps-d> PMID:17353199; Tlr4<tm1Aki>/Tlr4<tm1Aki> PMID:17353199
- Tmem126b (transmembrane protein 126B): Tmem126b<em1Cya>/Tmem126b<em1Cya> PMID:30580996
- Tnf (tumor necrosis factor): Lta/Tnf<tm1Eug>/Lta/Tnf<tm1Eug> PMID:8671586
- Tnfrsf1a (tumor necrosis factor receptor superfamily, member 1a): Tnfrsf1a<tm1Mak>/Tnfrsf1a<tm1Mak> PMID:23676465; Tnfrsf1a<tm2.1Rsie>/Tnfrsf1a<tm2.1Rsie> PMID:20457915; Tnfrsf1a<tm1Rsie>/Tnfrsf1a<tm1Rsie> PMID:20457915; 7 more
- Tpsg1 (tryptase gamma 1): Tpsg1<tm1.2Rls>/Tpsg1<tm1.2Rls> PMID:24821729
- Trim27 (tripartite motif-containing 27): Trim27<tm1Sis>/Trim27<tm1Sis> PMID:24144979
- Trim8 (tripartite motif-containing 8): Trim8<em1Holi>/Trim8<em1Holi> PMID:27956576
- Trp53 (transformation related protein 53): Trp53<tm1Brd>/Trp53<tm1Brd> PMID:16533502; Trp53<tm1Brd>/Trp53<+> PMID:16533502

Further genes annotated to more specific terms (41):
- A4galt (alpha 1,4-galactosyltransferase)
- Ace (angiotensin I converting enzyme)
- Ahr (aryl-hydrocarbon receptor)
- Apba3 (amyloid beta precursor protein binding family A member 3)
- Babam1 (BRISC and BRCA1 A complex member 1)
- Casp4 (caspase 4, apoptosis-related cysteine peptidase)
- Cat (catalase)
- Ccl2 (C-C motif chemokine ligand 2)
- Cdkn1a (cyclin dependent kinase inhibitor 1A)
- Chek2 (checkpoint kinase 2)
- Clec4d (C-type lectin domain family 4, member d)
- Clec4e (C-type lectin domain family 4, member e)
- Creb3l3 (cAMP responsive element binding protein 3-like 3)
- Cyp1a1 (cytochrome P450, family 1, subfamily a, polypeptide 1)
- Cyp2e1 (cytochrome P450, family 2, subfamily e, polypeptide 1)
- Dino (damage induced long noncoding RNA)
- Dnase1 (deoxyribonuclease I)
- Drd1 (dopamine receptor D1)
- Drd2 (dopamine receptor D2)
- Fcmr (Fc fragment of IgM receptor)
- Gnaz (guanine nucleotide binding protein, alpha z subunit)
- Il33 (interleukin 33)
- Ip6k2 (inositol hexaphosphate kinase 2)
- Kdm1a (lysine (K)-specific demethylase 1A)
- Map3k8 (mitogen-activated protein kinase kinase kinase 8)
- Mdm2 (MDM2 proto-oncogene)
- Mdm4 (MDM4 regulator of p53)
- Mgst2 (microsomal glutathione S-transferase 2)
- Mmp9 (matrix metallopeptidase 9)
- Mtdh (metadherin)
- Npy1r (neuropeptide Y receptor Y1)
- Oprm1 (opioid receptor, mu 1)
- Peli1 (pellino 1)
- Pik3cb (phosphatidylinositol-4,5-bisphosphate 3-kinase catalytic subunit beta)
- Pmaip1 (phorbol-12-myristate-13-acetate-induced protein 1)
- Rassf5 (Ras association (RalGDS/AF-6) domain family member 5)
- Serpine1 (serine (or cysteine) peptidase inhibitor, clade E, member 1)
- Slco1b2 (solute carrier organic anion transporter family, member 1b2)
- Sostdc1 (sclerostin domain containing 1)
- Tnfrsf14 (tumor necrosis factor receptor superfamily, member 14 (herpesvirus entry mediator))
- Zdhhc9 (zinc finger, DHHC domain containing 9)

Identifier: MP:0009764
Synonyms: decreased sensitivity to induced morbidity/mortality; increased resistance to induced morbidity/mortality; increased survival following induced morbidity/mortality
Parent terms: is a abnormal susceptibility to induced morbidity/mortality
Child terms with annotated genes: decreased mortality induced by ionizing radiation (8); decreased susceptibility to xenobiotic induced morbidity/mortality (37)
